Organism: Danio rerio
Source: Alliance of Genome Resources curated wild-type expression
Aspect: zebrafish anatomy

Genes expressed here (19):
- isl1a (ISL LIM homeobox 1a): (Segmentation:5-9 somites, RNA in situ) PMID:20637620; (Segmentation:1-4 somites, RNA in situ) PMID:20637620
- lmx1ba (LIM homeobox transcription factor 1, beta a): (Pharyngula:Prim-25, RNA in situ) PMID:27553035; (Pharyngula:Prim-5, RNA in situ) PMID:27553035; 1 more
- en1b (engrailed homeobox 1b): (Pharyngula:Prim-5, RNA in situ) PMID:17994542; (Pharyngula:Prim-5, RNA in situ) PMID:17376808
- nkx2.2a (NK2 homeobox 2a): (Pharyngula:Prim-5, RNA in situ) PMID:27113758
- dlb (deltaB): (Segmentation:5-9 somites, RNA in situ) PMID:9425132
- scn8aa (sodium channel, voltage gated, type VIII, alpha subunit a): (Hatching:Long-pec, RNA in situ) PMID:11410161
- dld (deltaD): (Segmentation:5-9 somites, RNA in situ) PMID:9425132
- evx1 (even-skipped homeobox 1): (Hatching:Long-pec, RNA in situ) PMID:27553035
- vsx2 (visual system homeobox 2): (Pharyngula:Prim-5, RNA in situ) PMID:17376808
- lbx1a (ladybird homeobox 1a): (Hatching:Long-pec, RNA in situ) PMID:27553035
- dla (deltaA): (Segmentation:5-9 somites, RNA in situ) PMID:9425132
- lmx1bb (LIM homeobox transcription factor 1, beta b): (Hatching:Long-pec, RNA in situ) PMID:27553035; (Pharyngula:Prim-25, RNA in situ) PMID:27553035; 1 more
- evx2 (even-skipped homeobox 2): (Hatching:Long-pec, RNA in situ) PMID:27553035
- gabbr1a (gamma-aminobutyric acid type B receptor subunit 1a): (Adult, immunohistochemistry) PMID:18633686
- lhx1a (LIM homeobox 1a): (Pharyngula:Prim-5, RNA in situ) PMID:22898304; (Segmentation:14-19 somites, RNA in situ) PMID:10683174; 1 more
- mnx1 (motor neuron and pancreas homeobox 1): (Pharyngula:Prim-5, RNA in situ) PMID:22426004; (Segmentation:14-19 somites, RNA in situ) PMID:22426004
- lhx3 (LIM homeobox 3): (Pharyngula:Prim-5, immunohistochemistry) PMID:9441677
- cxcr4a (C-X-C motif chemokine receptor 4a): (Segmentation:10-13 somites, RNA in situ) PMID:11731248
- pax2a (paired box 2a): (Pharyngula:Prim-5, RNA in situ) PMID:17994542; (Pharyngula:Prim-5, RNA in situ) PMID:12091302

Further genes annotated to more specific terms (226):
adcyap1a, agrn, anos1a, atp1b3b, bcan, brd2a, cabp1a, cadm1a, cadm1b, cadm2a, cadm2b, cadm3, cadm4, calb2b, camk2a, camk2d1, camkvb, cdh4, celsr3, chata, chrna3, chrna6, ckbb, cldnk, clstn1,
cntn1b, crhb, csrp1a, cxcr4b, cyria, dab1a, dab1b, dbx1a, dkk3a, dpysl2b, dpysl3, dpysl4, dre-mir-183, dre-mir-96, dyrk1aa, dyrk1ab, egr1, elavl3, ezh2, flot1a, flot2a, fundc1, gabra4, gabra5, gad1b,
gad2, gata2a, gata3, gfra1b, gja10b, gja9a, gja9b, gjd2a, gjd2b, gnao1b, gnb1b, gnrhr4, gphna, gphnb, gria1a, gria1b, gria2a, gria2b, gria3a, gria3b, gria4a, gria4b, grm6a, grm6b, gsx1,
hcrtr2, hmx2, hmx3a, hoxa10b, hoxa9a, hoxb10a, hoxb9a, hoxc10a, hoxc1a, hoxc9a, htr1aa, id2a, igsf21b, inaa, inab, insm1b, irx3a, isl2a, isl2b, islr2, kcna1a, kcnab2b, lhx2b, lhx4, lhx5,
lin7a, lrp8, lzts2a, mab21l1, mafba, mdga1, mdga2a, mdka, mdkb, meis1b, meis2a, meis2b, mir34a, mnx2b, myh10, nbeaa, nefma, neurod1, neurod4, neurog1, ngb, nkx1-2b, nkx2.2b, nkx6-1, nlgn4xa,
nos1, npy, nup62l, nxph1, olig2, ompa, opn4.1, opn4a, opn4b, opn4xa, opn4xb, opn7c, opn7d, opn8a, opn8b, opn8c, opn9, pak1, panx1a, pappaa, pax6a, pax6b, pax8, pcdh17, pcdh19,
pgk1, pkd1b, pkd1l1, pkd1l2a, pkd1l2b, pkd2l1, plppr1, prdm13, prkcbb, prkcg, prkcq, prox1a, ptf1a, pthlha, ptmaa, ptmab, ptprn2l, pvalb7, ran, rbpms2a, rbpms2b, reln, rxfp2l, s100t, sb:cb11,
sb:cb8, scn1lab, scrt1a, sema3aa, siah2l, sim1a, skor2, slc17a6a, slc17a6b, slc17a7a, slc32a1, slc6a4b, slc6a5, slit2, sox1a, sox1b, sox2, sox4a, sox4b, src, sst1.1, syn1, syn2b, syn3, tal1,
tal2, tbx16, tbx2b, tenm3, tenm4, tgif1, th, tmtops2a, top2b, tph1a, traf4a, trpc3, trpc5a, trpc7b, trpm1a, trpv4, txnb, ucn1, urp1, urp2, valopb, vim, vldlr, vsx1, ywhag1,
zfyve26

Structure: interneuron
Most generally any neuron which is not motor or sensory. Interneurons may also refer to neurons whose axons remain within a particular brain region as contrasted with projection neurons which have axons projecting to other brain regions.
Identifier: ZFA:0009051
Synonyms: interneurons
Parent terms: is a neuron
Child terms with annotated genes: bipolar neuron (38); CNS interneuron (122); inhibitory interneuron (2); primary interneuron (11); amacrine cell (91); horizontal cell (23)
